Organism: Homo sapiens
Source: Rat Genome Database disease ontology annotations
Evidence codes: EXP inferred from experiment; IAGP association of genotype and phenotype; ISS sequence or structural similarity

Genes annotated directly (2):
- PUS1 (pseudouridine synthase 1): EXP from CTD; IAGP from ClinVar; IAGP from ClinVar PMID:15108122; 5 more
- YARS2 (tyrosyl-tRNA synthetase 2): EXP from CTD

Further genes annotated to more specific terms (1):
MT-ATP6

Disease: myopathy, lactic acidosis, and sideroblastic anemia
A mitochondrial myopathy that is characterized by progressive exercise intolerance manifesting in childhood, onset of sideroblastic anaemia around adolescence, lactic acidaemia, and mitochondrial myopathy.
Identifier: DOID:0080099
Synonyms: HEREDITARY SIDEROBLASTIC ANEMIA WITH MYOPATHY AND LACTIC ACIDOSIS; Mitochondrial myopathy and sideroblastic anemia; MLASA
Parent terms: is a mitochondrial myopathy; is a sideroblastic anemia
Child terms with annotated genes: myopathy, lactic acidosis, and sideroblastic anemia 3 (1); myopathy, lactic acidosis, and sideroblastic anemia 1 (1); myopathy, lactic acidosis, and sideroblastic anemia 2 (1)
